# calcitonin catabolic process (GO:0010816)

Organism: Homo sapiens
Source: miEAA, GO Annotations indirect mature

microRNAs (84):
- hsa-miR-1197
- hsa-miR-122-5p
- hsa-miR-124-3p
- hsa-miR-1277-5p
- hsa-miR-1296-3p
- hsa-miR-143-5p
- hsa-miR-149-3p
- hsa-miR-1827
- hsa-miR-1910-3p
- hsa-miR-194-3p
- hsa-miR-198
- hsa-miR-2110
- hsa-miR-214-5p
- hsa-miR-215-3p
- hsa-miR-2355-5p
- hsa-miR-2467-3p
- hsa-miR-3135b
- hsa-miR-3153
- hsa-miR-3197
- hsa-miR-335-5p
- hsa-miR-3612
- hsa-miR-3652
- hsa-miR-3657
- hsa-miR-3679-3p
- hsa-miR-4270
- hsa-miR-4271
- hsa-miR-4422
- hsa-miR-4430
- hsa-miR-4441
- hsa-miR-4481
- hsa-miR-4505
- hsa-miR-4510
- hsa-miR-4635
- hsa-miR-4649-3p
- hsa-miR-4669
- hsa-miR-4687-3p
- hsa-miR-4723-5p
- hsa-miR-4725-3p
- hsa-miR-4728-5p
- hsa-miR-4745-5p
- hsa-miR-4787-5p
- hsa-miR-484
- hsa-miR-488-3p
- hsa-miR-491-5p
- hsa-miR-500b-3p
- hsa-miR-504-3p
- hsa-miR-5094
- hsa-miR-513a-5p
- hsa-miR-551b-5p
- hsa-miR-5693
- hsa-miR-5698
- hsa-miR-5787
- hsa-miR-6077
- hsa-miR-6127
- hsa-miR-6129
- hsa-miR-6130
- hsa-miR-6133
- hsa-miR-6499-3p
- hsa-miR-650
- hsa-miR-6511a-5p
- hsa-miR-6514-3p
- hsa-miR-6722-5p
- hsa-miR-6733-5p
- hsa-miR-6739-5p
- hsa-miR-6747-3p
- hsa-miR-6754-5p
- hsa-miR-6765-5p
- hsa-miR-6773-3p
- hsa-miR-6780b-5p
- hsa-miR-6785-5p
- hsa-miR-6793-3p
- hsa-miR-6811-3p
- hsa-miR-6825-5p
- hsa-miR-6842-3p
- hsa-miR-6849-3p
- hsa-miR-6870-5p
- hsa-miR-6873-5p
- hsa-miR-6879-3p
- hsa-miR-6883-5p
- hsa-miR-7111-5p
- hsa-miR-7114-5p
- hsa-miR-7153-3p
- hsa-miR-7974
- hsa-miR-889-5p
